femoral muscle
Homo sapiens, Harmonizome dataset TISSUES Text-mining Tissue Protein Expression Evidence Scores

Origin: anterior and lateral surfaces of femur; insertion: patella, common tendon of quadriceps femoris; innervation: femoral; action, extends leg. (BRENDA Tissue and Enzyme Source Ontology, BTO_0002542)

Set type: tissue
Association: protein-tissue associations from automated text-mining of biomedical literature
Measurement: association by text-mining

Genes (47):
INS MB PIK3C2A LIPC SMUG1 IGHMBP2 CTRC GYS1 TAC3 YWHAZ CA10 ELL PABPN1 MGAM TPM2 TPM1 IDH2 ATP2A1 FLT1 DYSF SLC5A8 PDXK PMP22 TBP MYBPC1
GLB1 DMD CCR2 XDH PPIA ACTA1 SLC17A5 PAX7 ACTB SLC6A7 GPX5 GPX4 AAAS ACTG1 TGFBR2 GPX1 GPI LDHA F8 IRS2 ATP11A HPRT1
